microRNA set: RP11-357H14.20
Species: Homo sapiens
Database: miEAA, NPInter mature

microRNAs (1):
- hsa-miR-106a-3p
